Abnormal Enteric Neuron Morphology MP:0001046
Mus musculus, Enrichr library MGI Mammalian Phenotype Level 4 2024

Set type: genes associated with a phenotype
Resource: http://www.informatics.jax.org/

Genes (18):
- Artn (artemin)
- Ascl1 (achaete-scute family bHLH transcription factor 1)
- Cdnf (cerebral dopamine neurotrophic factor)
- Ednrb (endothelin receptor type B)
- Gdnf (glial cell line derived neurotrophic factor)
- Gfra1 (glial cell line derived neurotrophic factor family receptor alpha 1)
- Hlx (H2.0-like homeobox)
- Igsf3 (immunoglobulin superfamily, member 3)
- Kif26a (kinesin family member 26A)
- Lmna (lamin A)
- Nrtn (neurturin)
- Ret (ret proto-oncogene)
- Shh (sonic hedgehog signaling molecule)
- Slc6a4 (solute carrier family 6 (neurotransmitter transporter, serotonin), member 4)
- Sox10 (SRY (sex determining region Y)-box 10)
- Spry2 (sprouty RTK signaling antagonist 2)
- Tlx2 (T cell leukemia, homeobox 2)
- Zic2 (zinc finger protein of the cerebellum 2)
